Organism: Rattus norvegicus
Source: Gene Ontology annotations
Aspect: biological process
Evidence codes: ISO sequence orthology

Genes annotated directly (3):
- Ybx1 (Y box binding protein 1): acts upstream of or within, ISO
- Msx1 (msh homeobox 1): acts upstream of or within, ISO
- Ezh2 (enhancer of zeste 2 polycomb repressive complex 2 subunit): acts upstream of or within, ISO

Further genes annotated to more specific terms (42):
Akap1, Ankrd2, Bdnf, Bhlha15, Bhlhe41, Bmp2, Cav3, Ccn3, Ccnd2, Csf1r, Ctdp1, Daxx, Dkk1, Dll1, Foxp1, Frs2, Fzd7, G6pd, Gsk3a, Hdac3, Hdac4, Hdac5, Mir451a, Myocd, Nkx2-5,
Notch1, Pak1, Pi16, Plpp7, Ppara, Rbm10, Rgs2, Rgs4, Rpl3l, Smad4, Sox6, Tmem119, Tomm70, Trim72, Xbp1, Yy1, Zfp418

GO term: negative regulation of striated muscle cell differentiation
Any process that stops, prevents, or reduces the frequency, rate or extent of striated muscle cell differentiation.
Identifier: GO:0051154
Synonyms: down regulation of striated muscle cell differentiation; down-regulation of striated muscle cell differentiation; downregulation of striated muscle cell differentiation
Parent terms: is a negative regulation of muscle cell differentiation; is a regulation of striated muscle cell differentiation
Regulates: negatively regulates striated muscle cell differentiation
Child terms with annotated genes: negative regulation of myotube differentiation (17); negative regulation of cell growth involved in cardiac muscle cell development (16); negative regulation of cardiac muscle cell differentiation (9)
